Organism: Bos taurus
Source: Gene Ontology annotations
Aspect: cellular component
Evidence codes: IBA biological aspect of ancestor; IEA electronic annotation

Genes annotated directly (3):
- ING3 (inhibitor of growth family member 3): part of, IEA
- KAT5 (lysine acetyltransferase 5): part of, IEA
- EPC2 (enhancer of polycomb homolog 2): part of, IBA

GO term: piccolo histone acetyltransferase complex
A heterotrimeric H4/H2A histone acetyltransferase complex with a substrate preference of chromatin over free histones. It contains a subset of the proteins found in the larger NuA4 histone acetyltransferase complex; for example, the S. cerevisiae complex contains Esa1p, Yng2p, and Epl1p.
Identifier: GO:0032777
Parent terms: is a protein-containing complex
